# ZBTB9 (zinc finger and BTB domain containing 9)

Organism: Homo sapiens
Source: ChEA3 tissue library, ovary
Content: genes co-expressed with the factor in samples of this tissue

Co-expressed genes (300):
RP11-12A20.6 LA16C-60H5.7 RP11-351I21.6 FUZ METTL3 RP13-580B18.2 SLC9A7P1 AC011530.4 ANKRD19P PLAGL1 ADAM33 SANBR USP9YP3 ADAMTS14 TANGO2 USP21 SCN4A LENG1 MYBPH STKLD1 SLC52A1 CTD-2555K7.3 IFT43 RP11-758M4.3 CHRM4
SF1 LYPLA2P3 EIF3K RPL18AP7 RP11-384K6.6 RPS10P2 DCAF5 RP11-752P2.1 BRD1 DLEU7 RP11-810F22.1 MYBPC2 CDC42BPG RP11-270M14.1 LTBP2 RP11-108M12.2 ZNF670 CDH7 RP11-109M19.4 HLA-F RP11-260A9.1 CSNK1E AJ239321.3 RP11-707O23.5 RP11-478C6.2
RAC1P5 SETD2 ALG1L12P MECP2 HIGD1AP9 NUMBL MTND6P32 TUBBP2 MYF6 OR7E13P MTND3P12 RP11-1H15.1 WDR27 UBE2L2 RP11-565P22.6 RP11-525E9.1 DSC2 AC133965.1 AC006262.11 AC093166.3 ADAM20P1 SRMP2 CPEB4 WT1 STK11
CTC-512J12.7 TRBV24-1 NMRAL1 ATP5F1AP4 GCNT7 FAM218A HMGXB4 TRAV24 TP63 HSPA1B AC019185.2 ICAM2 XXBAC-B562F10.11 ACTG1P9 MTERF4 FFAR1 RP3-425P12.4 COL28A1 STAG3L3 RP11-216M21.1 PIN4P1 AC003002.4 AP000889.1 ENO1P1 RP11-301M17.1
RP11-288H12.3 APELA KRT17P1 TDRD12 NDUFB4 RP11-39E3.5 PDLIM3 RP11-588L15.1 AKR1E2 MTMR12 RHEBP1 FOXH1 MAPKBP1 AC008155.1 PCDH1 CIRSR SYS1-DBNDD2 C10orf53 PCDHGA8 DZIP1L SPDYE21 GAPDHP21 ATP7B PROX2 LRP8
EIF2B4 KRTAP5-11 RP11-397P13.6 WNT2B LEMD2 SHROOM4 FAM185A OR7E128P CTD-2583A14.10 COL16A1 AARS2 TRAPPC9 MBTD1 RP11-295P9.13 KIF28P ARHGAP25 RASL10A MEGF11 AZU1 C3orf49 ALS2CL OR52E4 TGIF2-RAB5IF H3P26 TPI1P1
EIF4BP7 PHF2 TRBV16 RPL7P1 OR7A19P AL360294.1 APOD ZNF454 IQSEC2 ATXN2L CTD-2574D22.6 AURKB ATP10A ANGEL1 OAZ1 EEF1A1P39 MPPED2 TRBV5-7 POLR2A PVRIG2P RAB17 GPANK1 EXOC3L2 UBE2CP1 FXYD7
CYP4F62P VGLL3 KRT8P46 HHIPL1 HSPB1 RP11-157K17.5 RRP7BP OLR1 OR7E163P RAB40AL KRTAP5-2 PLXDC1 IGKV1OR9-2 ACP5 TSPAN9 SLC67A1-AS SEC14L2 RP3-511B24.5 DYNC1I2P1 YRDCP2 WASH4P SEPTIN3 PPM1AP1 SLC71A3P ARMH4
CYLC2 CSPG4P13 DASS-23B5.1 RP11-259P15.4 NAGK VEGFA LA16C-431H6.6 DPYSL5 USP41P C22orf39 STX1B RP11-514P8.6 TRIM26BP PRSS27 LYAR RPL3P6 PEX5 LASP1NB GBGT1 GABRE RP1-102G20.2 TRIM31 OLFML2B WFDC8 SFXN2
VPS26AP1 H3P4 FAM90A20 PABPC1L2A SEC16B RPSAP16 SAP130 ZNF541 RP11-665C16.9 KLHL32 TLK2P1 AP3B2 SGSM3 HRNR RP11-468H14.1 TCTN1 RAB24 HRC RTEL1 USP8P1 THSD7A RP11-536P16.5 KRT8P50 RP11-341D18.6 CNOT10
TRPM2 RP11-214K3.5 ZNF365 SYCP3 ENTREP2 RP4-796I17.5 RP11-887P2.3 AC016561.1 FBXL8 ARGFXP2 MS4A2 HSF4 CNPY3 COL5A3 NUTM2A RPL31P20 B3GNT9 MADD ZFP41 UBE2V1P1 TRBV15 IRF4 NOTCH4 ZNF469 TBC1D3JP
PNMA3 LRRTM4 DXO MYCBPAP KDM2A RP11-1023L17.2 EEF1DP7 CLSTN3 CTD-2410N18.5 SUSD1 GNAZ KATNIP SYTL1 NOD1 RP11-807E13.3 CTD-2522E6.4 KAT5 CYREN ARHGEF15 RP11-322E11.1 IL10RA ZNF552 CLIP1 TRPM4 CRYBB2P1
